protein kinase CK2 complex (GO:0005956)
Homo sapiens, miEAA, GO Annotations indirect mature

microRNAs (115):
- hsa-let-7a-5p
- hsa-let-7b-5p
- hsa-let-7c-5p
- hsa-miR-1-3p
- hsa-miR-103a-2-5p
- hsa-miR-103a-3p
- hsa-miR-107
- hsa-miR-10a-5p
- hsa-miR-10b-5p
- hsa-miR-1183
- hsa-miR-1184
- hsa-miR-1185-5p
- hsa-miR-1205
- hsa-miR-1228-3p
- hsa-miR-1237-3p
- hsa-miR-1248
- hsa-miR-1253
- hsa-miR-125a-5p
- hsa-miR-125b-5p
- hsa-miR-1260a
- hsa-miR-1260b
- hsa-miR-1266-3p
- hsa-miR-1304-5p
- hsa-miR-130a-3p
- hsa-miR-130b-3p
- hsa-miR-136-5p
- hsa-miR-138-1-3p
- hsa-miR-148a-3p
- hsa-miR-148b-3p
- hsa-miR-152-3p
- hsa-miR-1825
- hsa-miR-183-5p
- hsa-miR-186-5p
- hsa-miR-188-3p
- hsa-miR-193a-5p
- hsa-miR-199a-5p
- hsa-miR-199b-5p
- hsa-miR-19a-3p
- hsa-miR-19b-3p
- hsa-miR-2110
- hsa-miR-216b-5p
- hsa-miR-22-3p
- hsa-miR-2467-5p
- hsa-miR-301a-3p
- hsa-miR-301b-3p
- hsa-miR-3124-3p
- hsa-miR-3158-5p
- hsa-miR-3162-3p
- hsa-miR-3163
- hsa-miR-3173-3p
- hsa-miR-3188
- hsa-miR-337-3p
- hsa-miR-3605-5p
- hsa-miR-3666
- hsa-miR-3667-3p
- hsa-miR-3671
- hsa-miR-3679-5p
- hsa-miR-3909
- hsa-miR-3975
- hsa-miR-4271
- hsa-miR-4287
- hsa-miR-4295
- hsa-miR-4319
- hsa-miR-4469
- hsa-miR-454-3p
- hsa-miR-4659a-3p
- hsa-miR-4659b-3p
- hsa-miR-4662a-5p
- hsa-miR-4685-3p
- hsa-miR-4695-5p
- hsa-miR-4725-3p
- hsa-miR-4762-5p
- hsa-miR-4768-3p
- hsa-miR-4768-5p
- hsa-miR-4799-5p
- hsa-miR-485-5p
- hsa-miR-5009-3p
- hsa-miR-504-5p
- hsa-miR-5088-3p
- hsa-miR-518e-3p
- hsa-miR-548ag
- hsa-miR-548ai
- hsa-miR-548ba
- hsa-miR-5581-3p
- hsa-miR-5690
- hsa-miR-570-5p
- hsa-miR-580-3p
- hsa-miR-607
- hsa-miR-615-3p
- hsa-miR-625-3p
- hsa-miR-646
- hsa-miR-6499-3p
- hsa-miR-652-3p
- hsa-miR-6734-3p
- hsa-miR-6749-3p
- hsa-miR-6765-5p
- hsa-miR-6770-5p
- hsa-miR-6780b-5p
- hsa-miR-6809-3p
- hsa-miR-6817-3p
- hsa-miR-6833-3p
- hsa-miR-6845-3p
- hsa-miR-6852-3p
- hsa-miR-6867-3p
- hsa-miR-6868-3p
- hsa-miR-6872-3p
- hsa-miR-6873-3p
- hsa-miR-6875-3p
- hsa-miR-6884-5p
- hsa-miR-6888-5p
- hsa-miR-6891-5p
- hsa-miR-7110-3p
- hsa-miR-7113-3p
- hsa-miR-760
- hsa-miR-7706
